Organism: Homo sapiens
Source: Harmonizome dataset GO Molecular Function Annotations 2023
Set type: molecular function
Association: gene-molecular function associations from curated gene annotations
Measurement: association by literature curation

Genes (7):
- CLTCL1 (clathrin heavy chain like 1)
- NSG2 (neuronal vesicle trafficking associated 2)
- CLTC (clathrin heavy chain)
- HIP1 (huntingtin interacting protein 1)
- HIP1R (huntingtin interacting protein 1 related)
- CALY (calcyon neuron specific vesicular protein)
- NSG1 (neuronal vesicle trafficking associated 1)

Set: clathrin light chain binding
Interacting selectively and non-covalently with a clathrin light chain. (Gene Ontology, GO_0032051)
Link: http://amigo.geneontology.org/amigo/term/GO:0032051
